microRNA set: ITGB1P
Species: Homo sapiens
Database: miEAA, NPInter mature

microRNAs (1):
- hsa-miR-183-3p
